Geothlypis aequinoctialis: curated Gene Ontology annotations
Source: UniProt-GOA
Evidence codes: ISS sequence or structural similarity

mitochondrial inner membrane (cellular component, GO:0005743)
- MT-CYB (Cytochrome b): located in, ISS
